Relations of Homo sapiens RPL8 in MSigDB transcription factor motif sets, through Pathway Commons

RPL8 has its expression controlled by GATA2; SP1.